DB18
Homo sapiens, Probes & Drugs

Targets (5):
- CLK1 (CDC like kinase 1): biochemical pActivity 7.46; cellular pActivity 5.41
- CLK2 (CDC like kinase 2): biochemical pActivity 7.57; cellular pActivity 5.81
- CLK3 (CDC like kinase 3): biochemical pActivity 5.89
- CLK4 (CDC like kinase 4): biochemical pActivity 7.7; cellular pActivity 5.54
- DYRK1A (dual specificity tyrosine phosphorylation regulated kinase 1A): biochemical pActivity 6.92
